# high-affinity secondary active nitrite transmembrane transporter activity

Organism: Aspergillus nidulans FGSC A4
Source: Gene Ontology annotations
Aspect: molecular function
Evidence codes: IBA biological aspect of ancestor; IGI genetic interaction; IMP mutant phenotype

Catalysis of the transfer of nitrite from one side of the membrane to the other, up the solute's concentration gradient. The transporter binds the solute and undergoes a series of conformational changes. Transport works equally well in either direction and is driven by a chemiosmotic source of energy. In high affinity transport the transporter is able to bind the solute even if it is only present at very low concentrations.

Genes annotated directly (3):
- ANIA_00399 (protein nrtB): enables, IMP PMID:18024100; IBA
- ANIA_08647 (nitrite transporter nitA): enables, IGI with AspGD:ASPL0000056693, AspGD:ASPL0000060467 PMID:18024100; IMP PMID:18024100; IBA
- crnA (nitrate transporter crnA): enables, IMP PMID:18024100; IBA

Identifier: GO:0015513
Synonyms: nitrite uptake permease activity
Parent terms: is a nitrate transmembrane transporter activity; is a secondary active transmembrane transporter activity
